# lipomatosis

Organism: Homo sapiens
Source: Harmonizome dataset DISEASES Text-mining Gene-Disease Association Evidence Scores
Set type: disease
Association: gene-disease associations from automated text-mining of biomedical literature
Measurement: association by text-mining

Genes (81):
- CENPL (centromere protein L)
- PTEN (phosphatase and tensin homolog)
- UCP1 (uncoupling protein 1)
- SPIC (Spi-C transcription factor)
- TNN (tenascin N)
- ANGPTL1 (angiopoietin like 1)
- RFX6 (regulatory factor X6)
- CEL (carboxyl ester lipase)
- LYPD1 (LY6/PLAUR domain containing 1)
- HMGA2 (high mobility group AT-hook 2)
- SBDS (SBDS ribosome maturation factor)
- PSMB8 (proteasome 20S subunit beta 8)
- LAMC1 (laminin subunit gamma 1)
- CIDEC (cell death inducing DFFA like effector c)
- LHX4 (LIM homeobox 4)
- KIF3A (kinesin family member 3A)
- ARHGEF7 (Rho guanine nucleotide exchange factor 7)
- COA8 (cytochrome c oxidase assembly factor 8)
- PTF1A (pancreas associated transcription factor 1a)
- SPRED1 (sprouty related EVH1 domain containing 1)
- INS (insulin)
- ACP1 (acid phosphatase 1)
- ETFA (electron transfer flavoprotein subunit alpha)
- MYF5 (myogenic factor 5)
- LAMC2 (laminin subunit gamma 2)
- HMGA1 (high mobility group AT-hook 1)
- CCL4L2 (C-C motif chemokine ligand 4 like 2)
- CCL4L1 (C-C motif chemokine ligand 4 like 1)
- AGPAT2 (1-acylglycerol-3-phosphate O-acyltransferase 2)
- MEN1 (menin 1)
- PROX1 (prospero homeobox 1)
- CRLF1 (cytokine receptor like factor 1)
- BSCL2 (BSCL2 lipid droplet biogenesis associated, seipin)
- CNOT2 (CCR4-NOT transcription complex subunit 2)
- ZMPSTE24 (zinc metallopeptidase STE24)
- BANF1 (barrier to autointegration nuclear assembly factor 1)
- PLIN1 (perilipin 1)
- PIK3CA (phosphatidylinositol-4,5-bisphosphate 3-kinase catalytic subunit alpha)
- ANKRD11 (ankyrin repeat domain 11)
- DLK1 (delta like non-canonical Notch ligand 1)
- PPY (pancreatic polypeptide)
- LMNA (lamin A/C)
- NF1 (neurofibromin 1)
- LUM (lumican)
- LIPE (lipase E, hormone sensitive type)
- VIP (vasoactive intestinal peptide)
- GCH1 (GTP cyclohydrolase 1)
- GCG (glucagon)
- SCD (stearoyl-CoA desaturase)
- LPL (lipoprotein lipase)
- PPARA (peroxisome proliferator activated receptor alpha)
- HNF1B (HNF1 homeobox B)
- IKBKG (inhibitor of nuclear factor kappa B kinase regulatory subunit gamma)
- POLG (DNA polymerase gamma, catalytic subunit)
- MMUT (methylmalonyl-CoA mutase)
- CD34 (CD34 molecule)
- AKT2 (AKT serine/threonine kinase 2)
- POMC (proopiomelanocortin)
- PRKAR1A (protein kinase cAMP-dependent type I regulatory subunit alpha)
- PFKM (phosphofructokinase, muscle)
- MMP12 (matrix metallopeptidase 12)
- CLDN1 (claudin 1)
- CLDN7 (claudin 7)
- SST (somatostatin)
- CCL4 (C-C motif chemokine ligand 4)
- SLC2A2 (solute carrier family 2 member 2)
- FBN1 (fibrillin 1)
- INSR (insulin receptor)
- TRH (thyrotropin releasing hormone)
- CARTPT (CART prepropeptide)
- ANGPT1 (angiopoietin 1)
- PDYN (prodynorphin)
- GHRH (growth hormone releasing hormone)
- LPA (lipoprotein(a))
- NPY (neuropeptide Y)
- NPS (neuropeptide S)
- PRL (prolactin)
- PPARG (peroxisome proliferator activated receptor gamma)
- HLA-C (major histocompatibility complex, class I, C)
- TAC1 (tachykinin precursor 1)
- LEP (leptin)
